Gene set: production of small RNA involved in gene silencing by RNA (GO:0070918)
Species: Danio rerio
Database: FishEnrichr library GO Biological Process 2018
Set type: genes annotated to a Gene Ontology biological process

Genes (9):
ago2 dicer1 drosha henmt1 mrpl44 ppp1r8a ppp1r8b prkra snip1
